Organism: Homo sapiens
Source: Enrichr library Jensen COMPARTMENTS
Set type: proteins located in a subcellular compartment
Resource: http://compartments.jensenlab.org/

Genes (82):
- ADAMTS6 (ADAM metallopeptidase with thrombospondin type 1 motif 6)
- ANGPTL4 (angiopoietin like 4)
- ARHGAP9 (Rho GTPase activating protein 9)
- CARD10 (caspase recruitment domain family member 10)
- CARD16 (caspase recruitment domain family member 16)
- CARD18 (caspase recruitment domain family member 18)
- CBR3 (carbonyl reductase 3)
- CBR4 (carbonyl reductase 4)
- CCL15 (C-C motif chemokine ligand 15)
- CCL15-CCL14 (CCL15-CCL14 readthrough (NMD candidate))
- CCL2 (C-C motif chemokine ligand 2)
- CCL20 (C-C motif chemokine ligand 20)
- CCL3 (C-C motif chemokine ligand 3)
- CCR2 (C-C motif chemokine receptor 2)
- CDK13 (cyclin dependent kinase 13)
- CHIT1 (chitinase 1)
- CNR2 (cannabinoid receptor 2)
- CX3CL1 (C-X3-C motif chemokine ligand 1)
- CX3CR1 (C-X3-C motif chemokine receptor 1)
- CXCL11 (C-X-C motif chemokine ligand 11)
- CXCL3 (C-X-C motif chemokine ligand 3)
- CXCL5 (C-X-C motif chemokine ligand 5)
- CXCL6 (C-X-C motif chemokine ligand 6)
- CXCR6 (C-X-C motif chemokine receptor 6)
- EMILIN2 (elastin microfibril interfacer 2)
- ERCC3 (ERCC excision repair 3, TFIIH core complex helicase subunit)
- FAM50B (family with sequence similarity 50 member B)
- FBLN2 (fibulin 2)
- FGFR3 (fibroblast growth factor receptor 3)
- FNDC1 (fibronectin type III domain containing 1)
- FZD4 (frizzled class receptor 4)
- GJA1 (gap junction protein alpha 1)
- GTF3A (general transcription factor IIIA)
- HAS2 (hyaluronan synthase 2)
- ICAM2 (intercellular adhesion molecule 2)
- IFNGR1 (interferon gamma receptor 1)
- IL10RA (interleukin 10 receptor subunit alpha)
- IL16 (interleukin 16)
- IL17C (interleukin 17C)
- IL1B (interleukin 1 beta)
- IL22 (interleukin 22)
- IL26 (interleukin 26)
- IL33 (interleukin 33)
- IL33R (interleukin 33 receptor)
- IL6 (interleukin 6)
- ITGA2 (integrin subunit alpha 2)
- KRTAP1-1 (keratin associated protein 1-1)
- MLX (MAX dimerization protein MLX)
- MRPL58 (mitochondrial ribosomal protein L58)
- NIT1 (nitrilase 1)
- OXTR (oxytocin receptor)
- PADI1 (peptidyl arginine deiminase 1)
- PADI3 (peptidyl arginine deiminase 3)
- PANX2 (pannexin 2)
- PPARD (peroxisome proliferator activated receptor delta)
- PPP1R7 (protein phosphatase 1 regulatory subunit 7)
- RAB42 (RAB42, member RAS oncogene family)
- RAD51 (RAD51 recombinase)
- RAD51B (RAD51 paralog B)
- RAD51C (RAD51 paralog C)
- RAD51D (RAD51 paralog D)
- RAP1GDS1 (Rap1 GTPase-GDP dissociation stimulator 1)
- REM1 (RRAD and GEM like GTPase 1)
- SERPINB8 (serpin family B member 8)
- TCEA1 (transcription elongation factor A1)
- TFE3 (transcription factor binding to IGHM enhancer 3)
- THBS3 (thrombospondin 3)
- TLR10 (toll like receptor 10)
- TNFAIP2 (TNF alpha induced protein 2)
- TOLLIP (toll interacting protein)
- TREM1 (triggering receptor expressed on myeloid cells 1)
- TRIM31 (tripartite motif containing 31)
- VPS26C (VPS26 endosomal protein sorting factor C)
- XPR1 (xenotropic and polytropic retrovirus receptor 1)
- XRCC2 (X-ray repair cross complementing 2)
- XRCC3 (X-ray repair cross complementing 3)
- ZNF436 (zinc finger protein 436)
- ZNF44 (zinc finger protein 44)
- ZNF501 (zinc finger protein 501)
- ZNF569 (zinc finger protein 569)
- ZNF629 (zinc finger protein 629)
- ZNF763 (zinc finger protein 763)

Gene set: Rad51C-XRCC3 complex
